# abnormal inguinal lymph node morphology

Organism: Mus musculus (genes given as human orthologs)
Source: Harmonizome dataset MPO Gene-Phenotype Associations
Set type: phenotype
Association: gene-phenotype associations from phenotyping studies of knockout mice
Measurement: association by various assays depending on phenotype

any structural anomaly of the lymph nodes located in the groin area (Mammalian Phenotype Ontology, MP_0002353)

Genes (20):
- RAG1 (recombination activating 1)
- RUNX1 (RUNX family transcription factor 1)
- LTA (lymphotoxin alpha)
- MAP3K14 (mitogen-activated protein kinase kinase kinase 14)
- HR (HR lysine demethylase and nuclear receptor corepressor)
- NFKB2 (nuclear factor kappa B subunit 2)
- GPR132 (G protein-coupled receptor 132)
- IKZF1 (IKAROS family zinc finger 1)
- IRF2 (interferon regulatory factor 2)
- CEBPB (CCAAT enhancer binding protein beta)
- PLCD1 (phospholipase C delta 1)
- CXCL13 (C-X-C motif chemokine ligand 13)
- LTB (lymphotoxin beta)
- NFKB1 (nuclear factor kappa B subunit 1)
- PRKCH (protein kinase C eta)
- TNF (tumor necrosis factor)
- IL7 (interleukin 7)
- NOS2 (nitric oxide synthase 2)
- TOX (thymocyte selection associated high mobility group box)
- CXCR5 (C-X-C motif chemokine receptor 5)

Link: http://www.informatics.jax.org/searches/Phat.cgi?id=MP:0002353
